Term: ICD10:G20
Species: Homo sapiens
Database: DISEASES (Jensen lab), knowledge channel; confidence from 1 to 5

Genes annotated directly (2):
- SNCAIP (synuclein alpha interacting protein): confidence 4, AmyCo; UniProtKB-KW
- SNCA (synuclein alpha): confidence 4, AmyCo; UniProtKB-KW | confidence 5, MedlinePlus

Genes annotated directly: confidence 4, UniProtKB-KW (36):
ATP1A3 SLC18A2 RAB32 PTRHD1 PTPA UQCRC1 ATP6AP2 VPS13C HTRA2 TMEM230 SYNJ1 SLC30A10 ATXN2 DNAJC6 EIF4G1 CHCHD2 RAB39B DNAJC13 TMEM175 ACBD6 DCTN1 FBXO7 GIGYF2 SLC39A14 TH
WARS2 TAF1 NR4A2 COQ2 MAPT PSAP TRPM7 PLA2G6 SLC6A3 PRKRA GCH1

Genes annotated directly: confidence 4, AmyCo (6):
- YWHAG (tyrosine 3-monooxygenase/tryptophan 5-monooxygenase activation protein gamma)
- AGRN (agrin)
- YWHAZ (tyrosine 3-monooxygenase/tryptophan 5-monooxygenase activation protein zeta)
- YWHAE (tyrosine 3-monooxygenase/tryptophan 5-monooxygenase activation protein epsilon)
- MAP1B (microtubule associated protein 1B)
- YWHAQ (tyrosine 3-monooxygenase/tryptophan 5-monooxygenase activation protein theta)

Genes annotated directly: confidence 5, MedlinePlus | confidence 4, UniProtKB-KW (8):
- PRKN (parkin RBR E3 ubiquitin protein ligase)
- LRRK2 (leucine rich repeat kinase 2)
- ATP13A2 (ATPase cation transporting 13A2)
- PARK7 (Parkinsonism associated deglycase)
- GBA1 (glucosylceramidase beta 1)
- UCHL1 (ubiquitin C-terminal hydrolase L1)
- PINK1 (PTEN induced kinase 1)
- VPS35 (VPS35 retromer complex component)
